GO0044421 extracellular region part
Mus musculus, miEAA, miRWalk GO mature

microRNAs (2):
mmu-miR-362-5p, mmu-miR-340-5p
